hindlimb
Homo sapiens, Harmonizome dataset TISSUES Text-mining Tissue Protein Expression Evidence Scores

Either of two extremities of four-footed non-primate land animals. It usually consists of a femur, tibia and fibula, tarsals, metatarsals, and toes. (BRENDA Tissue and Enzyme Source Ontology, BTO_0002345)

Set type: tissue
Association: protein-tissue associations from automated text-mining of biomedical literature
Measurement: association by text-mining

Genes (2634):
BGLAP, INS, CS, PTH, ALPP, ALPL, ALPG, IGF1, NOTCH1, CRP, FBXO32, MSLNL, ASPSCR1, ACAN, DNAH8, BMP2, MSTN, ALB, MYBPC1, MB, CALCA, DMD, ACP3, TNFRSF11B, PFKM,
MMP13, LAX1, AKT1, COMP, UCP3, MYOG, SPAST, MYOD1, F2, PDE8B, IL6, SOD2, MMP3, MGAM, LEP, BMP7, SOST, CAPN15, PYGL, PYGB, VEGFA, PYGM, TNF, IL1B, HK1,
HBA2, IRS1, NOS3, INSR, EIF4EBP1, F8, TBX4, TAC1, RUNX2, FGF2, COL2A1, SERPINC1, CD34, BAG2, F5, ACE, BCS1L, CST7, PIK3C2A, MTOR, BMP2K, SPP1, HBA1, MYH6, CFL1,
FCF1, ADAMTS5, ACHE, CAT, COL1A1, HADH, SMUG1, ZFPM1, HYLS1, TGFB1, DYSF, YIPF1, GNE, RPS6KB1, TTN, CD68, ATIC, PPARG, CTSK, PTHLH, RPS6, TSPO, MMP9, TNFSF11, VDR,
LRP5, PLAT, PTGS2, BCHE, LPL, MDH2, NF1, ATL1, MDH1, MMP2, COL1A2, AMIGO2, KNG1, ATP2A1, GPX1, SOX9, MMP1, CSN1S1, CARD16, F3, GPX4, MLX, IGFBP3, GPX5, NIPA1,
RDH11, HOXD13, GOT2, SHBG, ADAMTS4, KIN, PMP22, SP9, ESR1, MPO, SP7, PROS1, FOS, BAG1, MYF6, HK2, TIMP1, PITX1, IL1RN, NGF, GDF5, PPARGC1A, PAX7, CASP3, CAPN3,
UCP2, SLC16A4, SLC16A3, ADAMTS3, SRCIN1, POMC, ETV3, CAMP, PRRC2A, PKM, PKLR, PLG, VWF, CASQ1, CD79A, MYF5, TNFRSF1B, COL6A4P1, NTF3, BMP4, TTR, SHH, BDNF, GLB1, TRIM47,
MED12, FN1, CD4, TBC1D4, PTN, ANKLE1, HSPA4, SRMS, CKM, MCM8, IHH, TRIM63, GOT1, CA3, TES, PRG4, ASPN, FGFR3, ACRV1, RYR1, EIF4G1, GAPDH, TSKU, FOXO1, TPM1,
CCL2, COL6A1, TFAM, GAA, DCN, EIF4E, CXCL12, FMOD, TNNT2, COL10A1, PCNA, BGN, TBX5, HIF1A, TBC1D1, TRPV1, BCKDHA, NOG, AR, LCTL, ASRGL1, FLT1, NALF2, AK1, SIK1,
FGF23, UBE2K, MYH2, ACVR1, ANKLE2, EXT1, UCP1, KDR, UTRN, KIF5A, CACNA1S, FGF1, CASQ2, IL1A, MRAP, MPZ, SHOX, SGCA, PGRMC1, NPY, REN, LMNA, LARS1, EEF2, SLC7A11,
CD36, DNTT, MTHFR, MYH4, GH1, HOXD12, ATP2A2, HHAT, PRSS21, ARL2BP, TOE1, COL9A1, MYL1, NDUFS4, HADHA, ENO2, DKK1, JUN, HOXD11, HOXC11, ALAD, EDA, CTSB, ACACB, PHB2,
MYH1, IBSP, EWSR1, GCG, NPS, ANGPT1, HGD, COX4I1, ICAM1, F9, TSPAN7, ANO5, TF, NEB, CA6, SPG11, CD44, F10, MYRF, F7, TNC, GDNF, HOXD10, WT1, ZC3H12D,
JMJD6, NDUFB8, SYP, TP53, TARS1, CMC1, NR3C1, CTSD, PPARA, MYL2, BAX, COL9A2, CNTF, HOXC10, PABPN1, ENO3, MATN3, SST, SIRT1, PER1, NMT1, IGFBP5, IAPP, PPT1, DLL1,
PVALB, CHRDL1, EDN1, FGF4, LIPE, NFATC1, ESR2, ITGA2, COL5A1, QDPR, SPARC, PNMA2, AAAS, REEP1, BMP3, IL10, CILP, SCARB2, PDGFB, HSPA1A, SP6, FABP3, ACTG1, OGDH, BSCL2,
EPHA4, CTSS, FTH1, FTL, FOXO3, LDHA, GUSB, DNM2, FRZB, G6PD, AMPD1, A1BG, LRCH1, IFT122, NCAM1, NOVA2, RING1, ACTB, ZFYVE27, SERPINA2, CRYAB, FUS, SCARB1, CCN2, PROM1,
SPART, IGFBP1, SERPINE1, AKR1B1, LEPR, AKT2, APOE, GAN, SELP, XG, SLC27A1, CXCL8, MGP, NCOA1, DAG1, ADGRV1, SLC2A1, PHEX, FGF7, HMOX1, GFAP, SPG7, AHSG, KMT2A, AP5Z1,
FBN2, FLNA, NMS, CTRL, WRNIP1, OR4F29, DDR2, MBP, CTSL, PLA2G1B, PDYN, MRPL49, ITGAM, CTSC, RETN, WASHC5, TACR1, VCAM1, CHAT, IRS2, FGF8, HAND2, GAP43, IDH2, EIF2B5,
MSX2, HOXA13, GREM2, HTR1A, UBE2H, MYH3, ADM, LMBR1, TGFB2, COL9A3, B2M, GSR, MYL12A, CALM1, LYZ, PNPLA6, CPN1, GHR, MMD, NGDN, MUL1, EPO, TGFB3, TNNT3, NUTM1,
MUSK, CAPN2, NPPA, FGFR2, GLI3, DECR1, TPM2, CLEC3A, ZP2, NDUFS7, CA10, MBD5, RALA, MAG, TIMP2, MPIG6B, NFAT5, CNOT8, CLEC10A, HSPG2, SETD1A, KRT86, CREB3L2, PLN, FAM120A,
SLC51A, CP, CA2, FST, TRIM37, HMGB1, MTM1, SLC17A5, ACKR1, EPC2, ADRB2, APOB, MON1A, CALM3, CALM2, PDXK, CAV3, MAP1LC3B, PFN2, SLC2A4, FHL1, CLEC2B, RPTOR, TLR4, STK11,
IARS1, DDIT4, PPBP, SMN2, GCH1, PTBP2, LDHB, SOCS3, ELANE, PTPN1, RCAN1, COG2, CST3, GJB6, CLEC3B, THY1, SH3BP5, VCAN, CASR, GPR22, SELE, DAO, FLNB, HMGA2, PTH1R,
MNX1, NTF4, MAEA, ATP2C1, MSX1, SMN1, MMP8, MAPK3, NOS1, SPTA1, BNIP3, TNFRSF11A, AFG3L2, MMP14, VCP, SRY, LAMA2, ADAM12, FKRP, CXCL1, ATP12A, LSS, FUT3, ATP4A, RPS6KA1,
GALNS, UBA52, SELENON, FRMD6, MYOT, MAPK14, FBL, OPRM1, DCD, ADIPOR1, FUT2, CCDC62, DVL1, IGFBP2, LOX, CHRFAM7A, CORT, IL17A, GGT1, NOCT, DLX5, SACS, EPB41L1, FOXC2, NRF1,
DPT, GPANK1, HFE, CAST, STAT3, IGHMBP2, HLA-DMA, FGF10, PF4, ANKH, L1CAM, BECN1, TNFRSF1A, TH, PLAU, ADO, EPHB3, TRPC7, FSTL3, PCYT1A, CYGB, HPR, SCN10A, CD59, AQP4,
SULT2A1, PTGER4, CD163, COG5, XPNPEP1, CALCR, CLCN1, ARPP21, THBS1, WIPF2, SLC25A29, HAS1, MYH7, LATS2, RYR3, GLUL, BMP6, TBCA, SOX6, RNASEH2A, CDH5, NR4A3, LGI4, MYEF2, SGCG,
CHKB, FBXW2, CSF2, FBLL1, HTRA1, SGCD, HSPD1, GDF6, UST, AGER, SAA1, PIN1, MATN1, CBS, AP2A2, BEST3, MEPE, ADA, BMP5, MFF, ELOVL6, CKMT2, PRTN3, ACTA1, GPR83,
GC, TRH, CHRNA4, SERPINF2, NES, CACNA1F, COL3A1, GGA1, EDNRA, NGFR, DMRTA1, AMD1, ATF3, MEFV, CCDC34, PLIN1, BMPR1A, SLN, IGF2, PPARGC1B, ANGPT2, MET, MFN2, NDUFS2, AFP,
WNT16, ARHGDIA, IL2, SLC25A32, WNT7A, MDM2, NCBP1, FGD1, PRKAR1A, OSTN, ATF4, EFNB2, POSTN, RSPO2, EFNA5, OMD, MEF2C, CABIN1, LUM, KITLG, MTR, AMPD3, FGF21, CXCR4, TBX2,
CYP4V2, KLK1, HLA-C, CALD1, ACKR5, SCN4A, PER2, GJA1, IKBKG, GPI, LBR, THBD, HSF4, CKB, ADRB1, EMD, PTCH1, TLE5, SUGP1, RTN2, LST1, EMP1, FXN, WDFY2, SETD2,
EIF2S1, JAML, PGF, B3GAT1, MARK3, DUS4L, FGF6, SGO1, ALK, FGFR1, NELL1, GHRL, HP, GSK3B, HSP90AA1, ACVR2B, MMP7, PTGS1, MAPT, PLIN5, CASP9, TRAPPC9, SOX5, KLK3, WNT3A,
CFD, JAK2, DNAJC15, BBS2, IFNB1, CSRP3, SLC16A1, KAT2B, ARAP2, CAPNS1, KNL1, HGS, GNAS, SIX2, USP19, FXYD1, CDAN1, PTGES, GABARAPL1, TRPC4AP, C3, DEGS1, GSTA1, FKBP1A, NOS2,
CD5, GSTA3, KHDRBS3, CCN1, GSTA4, GSTA2, PAPSS2, ANXA5, LCA10, CASP8, PIDD1, CLEC2A, ADIPOR2, MMP11, TFPI, TERF2, S100G, SMIM21, PAX3, GPATCH1, CYP27B1, NAT10, DYNC1H1, MAPDA, CNMD,
VEGFB, KNTC1, THBS2, FIS1, SRPRA, TNNT1, CDKN1C, TNNI2, NAA60, S100A9, UBR5, PTPRC, ALLC, CSF1R, ZNF407, GDF2, LSR, AGPAT2, NAA20, AP4S1, HOXC9, GAST, PORCN, IDS, ZFYVE26,
NAA40, AGAP2, PGK1, SIX1, MATK, KIF1A, APOA1, GLI1, METTL13, SERPINA5, RAC1, MEGF6, HOXD9, SPG21, RUNX1T1, ATG12, LIPG, TPI1, GGT2P, CAV1, PDZD7, TNNI3, DES, FLT4, SLC25A4,
SGCB, CCND1, ISL1, CD99, COX5A, PAPPA, VPS37A, FAM3C, GLS2, HDGFL2, SMAD2, BICD2, NAAA, OXCT1, NF2, PPP1R12A, GDF10, IGF1R, DCPS, CANT1, MDK, CNR1, ULK1, ANKRD2, TIMP3,
TAP1, IGLV3-9, LDHC, IL11, MT1A, BMP1, SERPINH1, ZNF410, PTBP1, TFE3, TXNRD2, PRX, MLYCD, MYOM2, TUBA1A, IGLL5, GDAP1, OR10T2, CHRDL2, NEFH, MYH13, AVP, PARP1, NT5E, NAMPT,
RPS19, SRC, PCSK6, RAC3, FBXO42, GAD2, EP300, SECISBP2, HSPB7, TRPV4, CROCC, MCAT, TNXB, ENPP1, HSPB1, IL18, DDHD2, MCAM, IMMT, LATS1, GRHL1, AMY2A, USP14, NTSR1, HSD11B2,
SALL4, PRKN, SEMA4B, ZCCHC14, EVC, CYREN, SHC2, CYCS, SRR, EIF2AK3, CALB1, MED18, TFRC, FABP4, PTS, PRAMEF20, ABCC2, IGLV2-8, NME8, BCO1, APPL1, GHRH, LDHAL6A, MFN1, LDLR,
USP28, HAS2, FASN, OR1J1, GNRH1, SEMA3A, DDIT4L, NDUFS3, PPARD, PTGIR, BMX, CTNNA2, AXIN2, MIB1, PRSS50, BSX, PRSS3, CCR2, GBE1, DPP7, PRKAG3, LDB3, CRAT, RFXANK, VIM,
RNF25, CHI3L1, IGLV5-48, SMAD3, CCNA2, IL4, MLANA, TIMM10B, CKAP2, PNPLA2, IVL, VCL, NXF5, PIK3CG, SDF4, ASPH, P3H1, TSC2, THPO, CAND2, ARHGEF16, HSPA8, SERPINB6, EGR2, HEXA,
TM4SF18, WNT1, MAPK8, COL17A1, NPPB, CACNA1B, ZNF384, CNBP, AIRE, SHF, SLC29A3, LPA, SIX4, CHAD, COL18A1, STAP2, LIPC, PDPN, ALOX5, HOXA11, SLC34A3, SQSTM1, VIP, BIN2, WHRN,
NPPC, NRP1, VEGFC, DBH, LCK, THRB, ARHGEF12, GAL, GRIN2B, MVB12B, DPP4, HPX, EXT2, CREM, PHF20, HOXA9, SMAD7, PRL, PRKAB1, NFKBIA, MRPL43, GYG1, HOXB8, ATXN3, TBX15,
STRADA, IKBKB, APOBEC2, ADAMTS1, ACAP3, ST8SIA2, DACT3, LBX1, UBE2S, TGM1, ERLIN2, SOD3, HIP1, TXNL4B, SZRD1, FAS, CREB1, WDR20, GET4, AP4M1, TGM4, RHOQ, CXCL5, TCAP, AIF1,
TRDN, GBA1, IGLV2-14, MMP12, FAT1, GPR15, MYL3, URB2, FCGR1A, TRIM43, HSD11B1, NME1, CRTAP, ALX4, MRI1, ACO2, HDAC9, WTIP, NEDD4, TNXA, BMPR1B, TP63, LCORL, ATG7, FBN1,
CTSA, ZNF675, RTN4R, PER3, ADSS2, TCEA1, AP4B1, RBP4, CR1, CD19, ZFYVE1, MYL6B, GJB1, WFIKKN2, SLC27A4, CRH, MIF, MYBPH, KL, BCL2, CTPS1, ZDHHC23, TBX3, FGA, DAND5,
FOXO4, PISD, RBBP9, SCD, ERBB2, KLK8, FNDC5, MAP2, SCN3A, APC2, LIX1, BLOC1S6, GATA4, SPSB1, TKT, SOD1, NVL, CREBBP, IGFBP6, NFE2L2, CD7, DUX4L6, GREM1, SCN8A, EEF1A1,
DLX6, CTSH, HRH1, ITGAL, ANOS1, CCN6, PHOSPHO1, MEF2A, MTDH, CBL, TGFBR2, XAGE2, SFRP1, MAFB, EGFR, ENPP4, COL11A1, USH2A, SNX10, S100A8, ATP11A, DUX4L8, TNFSF13B, CREB3L1, ACTC1,
COL6A2, HRAS, TLR2, GPRASP3, SOCS2, ATP2A3, BACE2, CDKN2A, ITGA2B, WNT10B, PPP3CA, MYLK2, SFRP2, FAM151B, MIS18A, MEF2D, SLC67A1, MMP28, GLA, GGA2, BDKRB1, OSCAR, OSR2, OSM, MME,
PLOD1, IFNA2, TBXA2R, PBX2, ALDOA, HMGCR, RXRA, CLDN11, OGN, S100B, FICD, KLHL27, NDUFB6, ADCY2, VEGFD, SATB2, IL6R, C1S, TP73, CFB, WARS1, CD38, EPAS1, USP2, MMP10,
SLC25A44, MYBPC2, TIPARP, NFIC, TFG, LCOR, PRNP, CILP2, NFIX, LRP6, CD6, SEM1, EPOR, PTEN, ENO1, PNOC, PLEKHG5, DSC3, CAMK2G, TACR2, PLIN2, ITLN1, RXFP2, STPG1, MAVS,
SPTLC1, RNASE3, CMA1, EPHA7, SEBOX, MSH4, PITX2, PLA2G2D, TMTC1, SERTAD3, LMX1B, CKMT1A, HEY1, HSF1, HINT1, FOXD3, GSN, RBFOX3, SELL, PRKCD, APP, BMPR2, CSF3, ASAH2, NONO,
MBTPS1, MT4, TTPA, COL6A3, AMPH, CHRM1, FLI1, DEFA4, PDIA3, PLIN3, HAPLN1, FZD3, GPR148, MYLK, ATG5, NMU, HOXD8, GOLGA7, CES1P1, TNNI1, PARK7, MUSTN1, CA8, CELA2A, BCL9,
RPAIN, CPZ, CANX, EPHB4, BPNT2, UBR1, MAP1S, MITF, MYH8, FTO, ADAMTS14, BOC, MCOLN3, GLI2, IGFBP4, MCF2L, NR4A1, ADORA2A, IL15, MIA3, DPY30, EVI5, TIPIN, LARGE1, TCHH,
IL31RA, PGAM2, CSF1, SLC16A2, EFS, PIK3CB, SCAF8, GJC2, ZNF516, COL11A2, PEPD, PPAN, AP1M2, ELP1, HAL, SKAP2, VKORC1, FA2H, APOH, HRC, STX8, TCTN3, LMNB1, NEFM, CHST14,
CNTFR, IL1R1, ANKRD11, NCR3, CDK4, FGF18, PCDH20, EGR1, NOL3, DPF2, PLCH2, FBXW10B, PRB3, SKI, MLLT1, SERPINF1, AHR, NDUFA9, PTGDS, PFAS, RPS6KA3, AP2M1, VDAC1, CKMT1B, FOSB,
DNER, DEPTOR, PARVA, PLIN4, MRTFB, NOX4, PTGR3, FBXO22, EEF1A1P6, DST, PPIG, BET1, ECI1, SMAD6, NDRG1, UBE2E2, TBX1, PDGFRB, RTN4, SPCS3, POLI, H6PD, AGTR1, FZD2, DYNC1LI2,
IFT80, SNRPD1, NEFL, MCOLN1, CXCR2, GFER, CFAP74, NCS1, GYS1, CARD17P, PSMA7, DNM1L, OR10K2, PBX3, SRXN1, CRLF1, CBLIF, PPP3R1, MYOCD, CA1, UROC1, TEAD1, CTNNB1, GUCY2C, CD47,
PGC, CDH2, RTP3, FBXO17, OGA, KRT7, ATM, SIX5, OPA1, TRUB1, IDUA, NAA10, CELF4, NPR1, ZNF28, IDH1, SPATA21, TDP1, ADRB3, DDC, ODC1, BCAP29, NAA50, FUT4, MKI67,
CCN4, SREBF1, COL11A2P1, S100P, AIFM1, TRPV5, LYPD2, ACP5, CEBPZ, IGHA1, SUPT20H, ORC4, ACOT7, CSN3, HYAL2, MIB2, TGFBR1, PRIMA1, CXCL10, SARS1, SELPLG, DDHD1, DSEL, MPL, LIG3,
VIL1, KCNK6, PRODH, IVD, ELL, HEBP1, PLEKHN1, MECP2, FGFR4, TCHP, SLC18A3, PART1, POLDIP3, LYVE1, ERCC6, FRG1, G6PC1, CHST3, BSG, C12orf57, SELENBP1, NETO2, BDKRB2, PSG2, CCL8,
TWIST1, CXXC5, SLC38A2, F2RL1, HSPB3, SHD, HOXC6, RRAD, PDP2, PRDM16, PGR, TOP3A, DNAJB6, MAU2, DNAJC22, IGLV6-57, INTS5, CYP4F22, UQCRB, RUVBL2, RBPJ, CISD1, POMT2, KDELR1, NAA11,
SUPT4H1, CDC16, ADAM22, MRPL58, HSCB, SYPL2, CAB39L, ZNF484, MIOS, POMT1, MTMR2, NFYB, ZNF469, SLC36A2, RNF112, NRBP2, EML2, FGD4, HAP1, PCDH18, KAT6B, ENAH, PRDM5, PSMA6, FZD6,
LY6D, KRT34, SH3TC2, REXO2, KIF7, FBXO40, UBE3B, VSTM1, FBLIM1, POU3F1, CHD1L, ZCCHC7, SRPK1, NIPSNAP2, SBF2, MIS18BP1, POLR1A, KRT9, PIGY, CDY2A, DNAJC16, TPSB2, TNRC6A, KRT6B, NFAM1,
PTPN2, LRRC41, SSRP1, TCF15, KRT31, TFB2M, MAS1, ADAR, RDH13, BTD, RPGRIP1L, PROX2, PAGE1, KCTD5, CDY1B, HOXC13, TEAD2, FLVCR2, CHM, ARID1B, PDK4, TGM6, PTPN9, BTNL2, UBA5,
DERL1, CARNS1, PRKAB2, TPRG1L, GLYAT, TMEM132D, ALG12, CRIP1, ZDHHC17, PFKL, KRT84, CLTRN, ARIH2, ACOT2, NTRK1, CDC5L, KRT16, ATP6V0C, SMTNL1, LMO4, MOCS2, LOXL1, SLC2A12, FIG4, DKK4,
RCCD1, SLC2A11, TRPS1, RCN1, RNF11, TMEM135, STYX, FKTN, PSME1, UQCRC1, ISM2, LDHAL6B, RCE1, MTMR4, DSPP, PRELP, SOS2, TNNC2, SRL, PAX6, BTG3, ALDH1A2, SMARCD2, SIX3, ALKBH1,
CYP26B1, THAP1, GPR176, CNNM1, TUFM, ACSM2A, SNRNP27, RIT2, RINL, BMAL1, SPP2, SESN3, PKNOX1, HMGN1, TPSAB1, SNCG, EFNB1, COL7A1, GCM2, HOOK2, DCLRE1C, PDHX, SUN3, LY86, COX15,
NUAK2, SERPINA3, CTDSP2, MIR133B, MKNK1, NME3, NME4, MRPS21, MAP3K14, SNAP25, AFF3, IRX5, CLCN4, CIDEB, FGGY, YME1L1, DDX21, INHBC, KCNJ13, AMBP, KRT75, CARS1, A4GALT, IFI30, RPP21,
PLLP, SDHA, MYL9, KCTD15, PRICKLE1, ZBTB7A, COX6C, WRN, DNAJC6, MFRP, KCNJ11, JMJD1C, TNS3, LTA4H, TGM5, COX11, PXMP4, MIER1, THUMPD1, PIAS2, TSFM, NR2F6, NXT1, ATP5MC3, ANO7L1,
ACVR1C, SELENOS, BEAN1, CKLF, UBA3, AKAP11, DOK7, KRT6A, RNF34, SMS, FAF2, DTNBP1, TNS1, MNS1, WLS, OLFM4, COX4I2, ATP1B2, VPS11, PI16, XIRP2, CDC20, PTPRQ, WDR77, HSD17B4,
SIVA1, PPRC1, SETX, MAGEE1, P2RX3, MIIP, AGFG2, CLIC2, MYOZ1, ERG, MBD3L2, LRP12, FRG2, YWHAB, ENDOU, PSMD4, HLA-DPB1, HIP1R, PTK2, RSPO3, SRF, XIRP1, SHB, CYP27A1, IRX1,
MED29, BMP8B, FRY, RAB3D, TBPL1, APLP1, TBXAS1, ECE2, INMT, PFKP, FNDC3A, ABCB4, LEMD3, CHIA, SOX18, TYROBP, DYNLL1, LAMA3, ZFYVE16, ADIPOQ, PHPT1, DPM1, VEZT, TSHZ1, ME1,
KRT81, EIF4ENIF1, AGK, LEO1, ARHGAP15, SERPINA9, KCNIP3, CRNN, KRT77, PGM2L1, ADH5, ALOX15B, VASP, HNRNPU, SCO2, CTXN1, MRRF, SCAND1, TRIB1, PAPOLB, RCN3, ARFGEF1, ADK, KRT5, CKAP5,
ME3, SAP30BP, KARS1, LGI1, FGG, SPDEF, GPR31, SMPD1, TLL2, CDON, ECEL1, ARNT, KANK1, SLIT2, TNFRSF4, FOXRED1, TERF1, FYRD1, AURKAIP1, UQCC1, GNB3, FANCB, SAMD8, CASK, MTX1,
GNPDA2, CBY1, ZFTA, HM13, WIZ, CD109, FAHD1, MLNR, ATCAY, EPHA3, HDAC8, SPAG8, ACADVL, DYNC1I1, SIGLEC15, MIR107, METAP1, LPIN1, CHMP2A, GOLGB1, PCSK2, FRG2B, NDUFAB1, ARSB, RRAGB,
NOTCH2NLA, SPIC, DBT, NOTCH2, TAC4, VPS13D, SLITRK1, ESPN, ISM1, REPS2, TFB1M, SMOC1, MLC1, TAS1R1, PTGR1, S100A10, EML1, RHEB, PALS1, GABBR1, GCOM1, IFITM5, FECH, BAG5, NR1I2,
TMEM18, PFDN4, SLC2A5, SULF1, UBE2V2, SARNP, FABP6, MID2, VPS33B, THTPA, REG3G, WIPF3, TRPV6, OR10K1, AMER1, GLMN, HSPA12B, INHBB, RASD1, VAPA, OPN4, C9, TNMD, SMAD4, COL16A1,
PLA2G7, VIPR1, H2AC20, ROM1, H2AC18, H2AC19, GPAA1, PGAM1, VSX2, TRPC5, BCAT2, COQ9, BPGM, PAFAH1B1, DCSTAMP, SEMA4A, TIMP4, COX6A1, SMC1A, CHUK, RHOA, HBP1, RBPMS, NHS, SHOX2,
GML, SEPTIN1, IRF3, PTGES2, TST, COLQ, LXN, RAB35, NNMT, EEF2K, SLC3A1, ECM1, AKAP8L, ELF3, SNRPA, NCBP3, MTCH2, SESN1, DMRT2, EFNA2, SLFN12, UNC45A, INTS11, CTSF, ZNF77,
HSD17B1, MIR181C, LY96, PTPN7, DMRT3, RARRES2, APOA5, SERF1A, SERF1B, PTCH2, RIN3, SLC20A2, DACH2, ATP5F1A, TPR, NSDHL, GLRA2, SRP72, FABP9, TSPAN2, EGFL6, ETFDH, TESMIN, ALDH4A1, MATR3,
APOLD1, NAT9, MIPEP, BDH1, CEP104, PTPRR, GIPC2, DUSP6, ADD1, SLC20A1, DEFB4A, WNT10A, DOCK8, SCGB1D1, CLU, DVL2, PLXNA2, PAX5, MBD1, DSE, RPL8, SIRT3, MAP2K7, ACTN2, ST7,
CYP2U1, HAT1, NR1D2, RAD23A, SH2B1, ITGA6, EYA3, FBP1, THEM4, VIT, CSRP1, LAMC2, SAG, IDH3G, PERP, GLG1, NEBL, PSMB4, CPT2, ASCC3, IRX6, ME2, VARS1, TYRL, FLAD1,
BHLHE40, CSRP2, RARB, MAZ, TLL1, ABCA4, IDH3A, RPS9, LAMB2, KCTD12, PPM1B, VEZF1, LTBP4, KIT, SCARF1, EVC2, UBP1, NOTO, SORBS3, SMC3, NIPBL, SF1, SLC22A5, ANXA2, LOXL2,
TOM1, IRX3, CNTN2, SPTBN2, SPPL3, ERC1, PANX3, HOMER2, SULT1A2, PGM2, DUSP3, OPCML, PAX1, CHERP, RAD23B, WDR5, FAIM2, WRAP73, KRT15, IQGAP1, PEX14, LIPM, LEPROTL1, ING3, TCTN1,
HMGN2, TCTN2, DNPH1, DPYSL5, NT5C2, VHL, PAPPA2, SELENOM, ACTN1, PURB, TMC6, DYNC2H1, POLL, UFL1, NKX6-2, NEK1, EDNRB, TGFBI, TBL1X, TXLNB, PHF1, NDUFAF1, MXD4, TNNC1, LCMT2,
SEC23IP, ANO1, TCF7L1, ARSL, RABGGTA, ACOT1, MRC2, RRAGC, CNTN6, S100A12, RAD21, RNF216, SNX19, IGLV3-10, GLO1, MKKS, POLK, SPX, HERC2, TMEFF2, DTX1, DCXR, ZMYND10, SNAP23, SNRNP40,
MUC1, CAV2, F2RL3, FES, CYS1, LGALS3, GAMT, DSG4, CHRM4, FKBP4, NPY2R, APOA4, TBL1Y, CTNND1, KRT14, DEFB105B, RBM20, ROBO3, TAF15, ADGRL4, SLC22A8, USP20, ALPK3, PPCS, AARS1,
RACK1, NRIP1, CAPN1, PSG5, CYTL1, CTSG, FSTL1, ACP6, NTM, C1orf174, RBFOX2, ILF3, BIN3, COPS3, APOL3, ATAD3A, EBF4, INPP5K, ZNF71, DSCR8, GTF3A, PPP1R1A, DOT1L, SCRT1, PCNT,
RELN, NR1D1, DUOX2, SLC12A4, PPM1K, DUOX1, OLR1, TWF1, SERPINB8, H4C3, H4C2, H4C1, H4C6, H4C5, H4C4, H4C12, H4C11, H4C9, H4C8, H4C15, H4C14, H4C13, H4C16, CACNG4, EXTL3,
DNAJB4, ACTN4, CTNS, KIF17, PAX9, KRTAP1-3, CSPG5, ZNF467, SF3B3, MIEN1, PLOD2, ID2, H2AC14, H2AC7, H2AC12, H2AJ, CACNB1, PIGR, STIM1, KCNJ12, MACROH2A2, LONP1, KRTAP1-1, TLK2, SPTBN1,
H2AC17, H2AB1, H2AB2, H2AZ2, AK2, H2AC11, HEATR6, SPHK1, BRI3BP, NLRP3, OVGP1, CNRIP1, NCOA2, UBL5, ENTPD2, NCF4, H2AC8, H2AC4, MRC1, PPP2R5B, CSGALNACT2, ANKRD37, C1QTNF1, ZNF461, RIMS2,
SMAD9, BTK, S100A11, TMEM259, EPB41, PPFIBP2, SHKBP1, HRK, PRRX1, KCNC4, CMYA5, C1orf167, CTXN2, NRM, P2RX1, EYA1, MACROH2A1, TFDP3, CATSPER4, USP1, SPTLC2, CHGA, BBOX1, SMAD5, CACTIN,
P2RX2, SFTPC, EPHB1, LAMP1, CCL7, SEPHS2, CRELD2, RABGAP1, WDR35, GIPC1, HPS6, DSP, LITAF, RGMB, SLC10A2, ESM1, LEPROT, MMP16, ZPR1, NUDT21, METAP2, RECQL4, SLC17A7, SLC26A2, ZNF85,
KCNQ4, RRS1, DHCR24, SLC1A6, FZD1, SI, TBK1, RBKS, IGLV1-47, SNCB, PAH, CYP11B1, B4GALNT3, HSPA9, TDG, RXFP1, A2M, C1D, SLC1A1, TUB, SLC17A6, ADAM10, KCNN4, PSMD13, FYB1,
ACP2, OR6B2, SCGB2A1, SERPINB3, CLCA4, PPIF, PC, ATP10A, UBE2D4, IL4I1, EED, SPTB, ADAMTS17, NCOR2, RCC2, PAXBP1, PSMA2, BAMBI, NPEPPS, SLC13A4, CEBPD, CHRD, FSCN3, SCX, CAMK2B,
KCNRG, MARS2, PIRT, GP2, PDGFD, PLEK2, PKD1P6, ATG4B, TCF4, UNCX, STING1, CCL4, NME2, ADAMTS2, RHO, OGT, PGP, MT1H, CDC73, MYPN, PFDN5, SRI, FSCN2, RALB, PTPRJ,
CLDN18, AKT3, MOGS, SULT2B1, PARG, DEAF1, CMKLR1, RNGTT, DGAT2, SSBP3, ENDOG, SYTL5, ADAMTSL2, DPYSL2, KRT10, PRKX, SRRM1, PGM5, UBE2E1, TAAR8, CLCA2, MKNK2, SENP3, UBE2T, HDAC4,
AQP1, SRCAP, CUX1, MYL4, NHERF2, GPNMB, PGD, FCER1A, EHMT1, CLCN7, UBE2G1, CD82, RPS6KA5, STS, RRM2, TNK1, OPLAH, PRTG, PSAP, FLNC, RALGAPA1, NUDT9, SATB1, C1QA, DENR,
MARCHF8, WDR1, MVD, KRT1, APOL2, TCF12, MANF, CXCL3, NKRF, CHRND, ART5, KCNK2, TET2, ATP6V0A2, ECE1, ACVR2A, P4HTM, SLC16A7, EPHB2, TPP2, NPB, MT1F, DHODH, PSMC3, PTER,
OSTC, CYP1A2, XYLT1, IFITM2, ATP1A2, ZFHX3, SNTB2, UBE2E3, ACADL, USP33, GGH, WSB1, COX5B, LRRC25, AGRN, THOP1, CHRNB1, PSG3, PCSK7, ELAVL1, KPNA3, DFFB, SESN2, CCL3, CERS5,
SNTB1, RGMA, TSKS, CAP1, MTBP, NFE2L1, NCF1, RER1, ADAM17, ATP13A1, FZD5, PDLIM3, RORA, ELOVL2, C3orf18, CSH1, TYMP, RAMP1, PTGFRN, ESRRA, CLK1, SLMAP, ATF7, BAG6, MALL,
SLC9A6, TANK, ENC1, CAPZB, LOXL3, GNA12, AK3, ODF1, DEFB1, TPTE, TUBB2B, HOXA1, ABRA, NCDN, DBI, MAF, LRSAM1, TGFBR3, CAPRIN2, NAALADL1, AMELY, SCG5, SUPT6H, AMBN, MTX3,
LDB1, TMOD3, ALCAM, CSH2, PLCL1, DLD, GSTK1, GSAP, ADAMTS16, TRAF6, SBDS, CCL20, GRN, FTMT, HPGDS, ACP1, CRYM, HPS3, B4GALNT2, SCUBE3, ACAA2, PSME2, NOB1, FSHR, ALAS1,
CCL3L1, ELF2, PEX6, AMELX, FAM131C, ARPP19, SLC5A11, TALDO1, ABHD16A, IDH3B, GJA4, POMP, BCAN, VDAC3, CERT1, APEX2, HOXC4, ROCK1P1, HAS3, SLC34A2, AKAP13, NSD2, CLCA1, HDC, SLC7A5,
OIT3, S100A4, ITGA7, PPP1R3C, PNKP, PDC, BLK, SUB1, JPT1, ADCY6, FBP2, CERS1, GPC2, FOXM1, EIF3K, DIABLO, MICA, TBXT, EIF2B1, ZNF135, DDB1, PDIA6, DRG2, AGO2, MSTO1,
SSBP1, NAV2, KRT3, PSG1, ATAD3C, PLEKHG4, CR2, ENOX2, CGA
